MLXIPL (MLX interacting protein like)
Homo sapiens, ChEA3 tissue library, cervix

Content: genes co-expressed with the factor in samples of this tissue

Co-expressed genes (300):
UNC5A, ADARB2, C1QL4, NXPH4, GIPC3, ADGRL1, MGAT5B, CDCP2, SPIRE2, HR, PCYOX1L, GTF2IRD1, CARD14, CKB, IGSF8, SPDYC, RAB20, DPM3, SYNPO, ECH1, COL9A3, SEMA3F, TCP10L3, LONP1, AC098831.4,
C9orf152, CTD-2008P7.6, WNT6, ADAMTSL4, TRIP13, NDUFA3, SLC7A5, ENTPD2, ART1, REEP6, ZDHHC11B, TRABD2A, CLTCL1, LAGE3P1, SELENBP1, FMNL1, TRAPPC5, RP11-4M23.4, NYX, CSNK1E, LA16C-306E5.1, FAM8A6P, ACY1, SORCS2, DNMT3L,
TLE2, ERGIC1, RASL11A, OTOF, BPIFB4, URGCP-MRPS24, SLC39A11, KRTCAP2, GAMT, CTB-162E12.1, TCP11, MT-ND6, SCN4A, MRPL24, RP11-769N21.2, HPD, ADAM21P1, MT-ND4L, PALM, COX6B2, NRTN, AC023491.2, EML2, CH507-9B2.2, UCP2,
BACE2, SYMPK, AC087499.5, MAGEA12, PRR13P4, IGSF23, CLPP, NPTX1, CHCHD10, SIGMAR1, SPCS2P3, CA11, AP001425.14, BFSP2, SLC67A1, RP11-425L10.1, CASP9, CH17-124M20.1, EGLN1P1, CPA5, ELANE, CTD-2410N18.5, HDC, MT-CYB, H1-9P,
METTL25B, ATP5F1AP3, IGHV3-65, RPL12P36, SGCA, DNASE2, ITIH6, LRRC26, AFAP1, LPCAT1, MCF2L, PMFBP1, RP11-690C23.4, PLOD3, AOC2, SNX19P3, NPTXR, ANKRD2, SIDT2, PLEKHH1, ST13P16, ABCC11, MYO18B, PDZD7, MMP15,
AP001331.1, MIR1199, INPP5J, CLDN15, ABCA2, AC009299.5, YIF1B, RP11-114H7.2, RP11-566K11.2, TBXT, MTND1P15, CTD-2192J16.22, RP5-1061H20.3, MT-ND4, TMEM205, PRPF40B, RP11-47G4.1, NR1H3, RCN3, RP11-342M3.2, KYAT1, SRIP3, TUBB8P5, CH507-9B2.4, CBS,
CSAG4, CALY, AQP6, SLC23A1, SLC25A35, RPS6KL1, CRB2, CTD-2616J11.11, MTRNR2L11, MTUS2, TAF10, METRNL, RBMXL2, C8A, GP1BA, SFTPC, TRIM6-TRIM34, EFCAB9, OCEL1, TMEM120B, CTD-2207O23.10, MT-ND3, SETDB1, RPLP2P1, CTD-2587H24.4,
BRD9, FGFRL1, PCK2, TARS2, CELA2A, ZDHHC11, CARS2, NPR1, MDC1, H3P44, PHB1P10, TLCD1, ITPRIP, RPL36, NKX2-1, RPTOR, BPIFA2, FOXC2, ZC3H18, LY6G5B, RTN2, C10orf62, PROZ, RPUSD3, CTC-554D6.1,
C19orf81, LRFN1, NPY4R2, ACO2, MTRNR2L6, ADGRD1, RP11-159J3.1, ANXA9, SMPD3, ARFIP2, RP11-108F13.2, CYFIP2, PTH2, DUSP8P5, PIEZO1, MTND4P22, NDUFA13, OSBPL10, CERCAM, RP11-361M4.1, TMEM238, MPST, ASS1, VARS1, RPS8P6,
PIN1, OLFM1, KATNB1, ALPL, DNMT3B, PCDH17, CCDC169-SOHLH2, GALNT2, XXBAC-BPG248L24.12, TPPP, TRIM3, CMIP, AC009065.1, RP11-472E5.3, ALOX12P1, HECW1, CLDND2, CYCSP6, RPL19P18, RWDD4P2, HYAL1, RP4-539M6.18, NDUFB10P1, TMEM190, RP11-125H8.1,
RP11-655B23.1, RP11-546B8.6, STARD8, GAS2L2, CAMK2N2, CLEC16A, CLK3, SEPTIN6, RP11-451J24.1, APLP1, GUCY2EP, RP11-534P19.1, PLIN4, ARHGEF16, RP11-159H22.1, AKAP17A, CELA2B, ENTREP3, NHERF1, INF2, TEX101, MKI67P1, SPATA32, ATP2A1, RP11-831H9.11,
CD70, SUMO2P13, CSAG1, CDK18, RP11-294L11.1, CTC-435M10.3, DNPH1, PHF19, PCID2, CFAP74, FOXP4, SHMT2, PVRIG2P, EVI5L, NME4, BICD1P1, EXOC3, SNTA1, OGDH, TBATA, MAMSTR, ATP5F1D, FAM131C, MED28P1, RP11-1042B17.1
